Disease: oromandibular dystonia
Species: Rattus norvegicus
Database: Rat Genome Database disease ontology annotations
Description: A focal dystonia that is characterized by distortions of the mouth and tongue.
Identifier: DOID:0050843
Parent terms: is a focal dystonia
Evidence codes: ISO sequence orthology

Genes annotated directly (4):
- Actb (actin, beta): ISO from ClinVar PMID:12325076
- Kansl1 (KAT8 regulatory NSL complex subunit 1): ISO from ClinVar PMID:25741868
- Kcnq2 (potassium voltage-gated channel subfamily Q member 2): ISO from ClinVar PMID:28492532
- mt-Nd4 (NADH dehydrogenase 4, mitochondrial): ISO from ClinVar PMID:14581685
